Organism: Homo sapiens
Source: Probes & Drugs

Targets (7):
- HSD17B2 (hydroxysteroid 17-beta dehydrogenase 2): biochemical pActivity 6.33
- HSD17B1 (hydroxysteroid 17-beta dehydrogenase 1): biochemical pActivity 7.73; cellular pActivity 7.15
- CYP2D6 (cytochrome P450 family 2 subfamily D member 6 (gene/pseudogene)): biochemical pActivity 4.4
- CYP2C9 (cytochrome P450 family 2 subfamily C member 9): biochemical pActivity 5.9
- CYP1A2 (cytochrome P450 family 1 subfamily A member 2): biochemical pActivity 4.98
- CYP3A4 (cytochrome P450 family 3 subfamily A member 4): biochemical pActivity 5.97
- CYP2C19 (cytochrome P450 family 2 subfamily C member 19): biochemical pActivity 6.17

Compound: PD086026
